Gene set: Fetalbrain
Species: Homo sapiens
Database: Harmonizome dataset BioGPS Human Cell Type and Tissue Gene Expression Profiles
Set type: cell type or tissue
Association: gene-cell type or tissue associations by differential expression of gene across cell types and tissues
Measurement: gene expression by microarray

High expression (925):
CELSR3, SRGAP1, CHL1, CSPG5, NAV2, GNAO1, KATNBL1, DLX1, DLX2, CRMP1, GPATCH2L, GOLGA7B, RUNX1T1, STMN2, DACT1, CSAD, RPRM, PTPRD, SATB2, HIVEP2, MYCN, DCX, PIK3R2, PTBP2, LHX2,
GNAZ, LOC284244, DLG3, UBXN2B, SCN3A, FBN3, PLPPR1, TMEM108, TRIO, STMN4, NT5DC3, ENOX1, FJX1, ZNF606, AFDN-DT, PAPOLG, MYT1L, NPY1R, EML1, KIAA1549L, AKAP7, CSRNP2, PCDH19, FABP7, DCLK1,
DOK5, DOK4, SLC16A2, CEP170, ATAT1, APC, PLPPR3, KIAA0319, MEF2C, EPHA3, KIF21B, CDC42, ZFTA, IGSF3, DLL3, TBC1D14, KIAA0753, CAMSAP3, CXXC4, EFNB3, MAST1, NKAIN1, NRXN1, KIDINS220, GRM7,
GRM5, SOX12, CNR1, SHANK2, VASH2, DYNC1I1, NUP58, TTC28, GAP43, LHX6, PTCH2, FNBP1L, RALYL, JPT1, TENM1, SRD5A1, FLJ22184, ROBO1, NCAN, FBXL2, PAK5, ANKRD46, GPR153, SOX11, TTC33,
ADGRL3, ZC2HC1A, RALGPS1, CYP26A1, NETO2, DNAJB5, MARK1, MPPED1, VSTM2L, MN1, FGD1, TTC9, CLASP2, ADCY6, MYO16, NEUROD6, ADCY1, AKT3, CHD3, FOXG1, SS18L1, GDAP1L1, SPAST, ZEB2, ULK2,
NBEA, DBN1, REEP1, AGTPBP1, RIT2, FKBP1B, ASIC1, KLHL4, RASL11B, GRIA1, TENM4, MLLT3, PKIA, R3HDM1, SYBU, TUBB2B, CLASP1, GPSM1, CEP68, PLXNA1, RAB10, EPHA5, APC2, TBC1D30, RAB11FIP4,
ZNF337, NUDT11, KIF3C, LRFN5, CTIF, WDR47, TRO, ATXN10, DAAM1, FGF13, AASDHPPT, PLXNA3, MATCAP2, TMEM74B, EXOC4, NLGN4X, ASTN1, LRRC40, IP6K2, MICAL3, SCAPER, SMARCD3, PLPPR2, PTPRK, RGMB,
ARHGAP33, FUT9, HDAC2, NAV3, LRRN3, BEAN1, PJA1, PAIP1, ZNF428, ZNRF1, LRFN4, DIP2C, PDZD4, CSRP2, WSB2, SLC35E2B, RBM4B, RALGDS, PANK3, SOBP, MAP4K3, ZFP30, FRY, PCGF2, CAMSAP1,
ANKRD28, TMEM35A, MINDY3, ADNP, INA, KIFAP3, MAPKBP1, WDR44, TMEFF1, KIF3B, DPF1, CDK19, DNAJA1, PAFAH1B3, C1QTNF4, NR2F1, DLGAP4, ZMYND11, NOVA2, NRXN2, MAGI2, ZNF180, NCOA6, SETBP1, HDGFL3,
CNRIP1, CDK5R1, CUX2, IRGQ, CXCL10, MLLT11, CACNB3, SACS, B4GALT2, PGM2L1, LMO3, RASL10A, BRINP3, SSBP2, PTPRZ1, DPYSL3, WDR82, AUTS2, RBFOX2, CAND1, DYNC1I2, SHTN1, KIF3A, DCLK2, MAP1LC3A,
TTC3, DYNC1LI1, TTYH3, EMID1, CAMSAP2, L1CAM, PLPPR4, CLIP2, SRR, TCP1, HECTD4, EFNB2, MNT, CAMKV, NAV1, ANKRD6, ANKMY2, YEATS2, PRSS12, MATR3, PARP6, TCF4, L3MBTL1, LGI1, HES4,
ADGRB3, ADRA2A, SEMA4G, ANOS1, SCN3B, NEO1, PAK6, ZDHHC8BP, MSANTD2, CACNA1H, TMSB15A, SPEG, GPR161, KCNQ2, VASH1, SLIT1, IFIT5, LRP1B, TMEM132A, MTSS1, ANKH, PID1, PLA2G3, NSG2, TUBB3,
FGF9, RAB15, NSG1, SLITRK5, GAL3ST3, RTL6, PTOV1, ATL1, ANK2, TRIM36, TCAF1, DHX57, GNPTAB, ZNF177, ACTL6B, NNAT, WWC1, CELF4, SLCO1C1, FOXJ3, REV3L, ZNF248, CNIH2, NPY, KIF2A,
WASF1, TUBB, POU3F2, MMD, RIMBP2, LOC399491, INPP5E, FSD1, SEZ6, ENC1, MEX3B, WDR6, FARP1, SUB1, KAT6B, PBX1, EXOC6, RUSC1, BCL11A, AKAP6, NELL2, ATP2C1, ATXN1, TRAF7, SNX7,
ADGRL1, RAP1GAP2, ZNF300, NREP, SDC3, SLC9A6, DAPK1, TUBA1A, CFDP1, PAPSS1, MEIS2, PDZRN3, FAM13B, ZNF512B, CBX1, DTX4, SEPTIN11, FBXO42, ZNF532, IRF2BPL, SMPD3, GAL3ST4, PPP3CB, BRD3OS, C14orf132,
PTPRA, SYT4, CDH10, SLC6A15, MARK3, NMNAT2, NEDD4L, GPHN, NEUROD2, KLHL25, TSHZ3, CYRIA, CCDC50, PDE9A, CHST10, GNAL, GRM1, PPFIA2, ERBB4, TMEM183A, FEZF2, GRP, BACH2, TOX3, IGSF21,
ROBO2, PCDH8, LRRTM2, SNCAIP, LY6H, GRB14, RGS17, MPPED2, COL11A1, EPHA4, DNER, TP53BP1, STX1A, HIC2, RSBN1, RTN2, RYR3, FLRT2, FRRS1L, SLC1A6, B3GALNT1, ERC2, SEMA6B, OPTN, MED21,
RTN1, CASTOR3P, PCLO, JAKMIP1, MAGEH1, RUFY3, PLK2, SEMA3C, SGSM2, STK32B, ASIC2, UBE3A, RALGAPA1, CTNNA2, MARCKS, TMEM50A, GNB1, NICN1, GNG3, PPP2R2B, PUM1, GPM6A, ANKRA2, KCTD12, TNKS2,
MTMR4, SCAMP1, GSTA4, ZBTB18, DLG5, THAP2, KLHDC10, RGMA, ARB2A, UST, CELF1, RAB11A, PRKAR2B, SRGAP3, PSMD11, EIF1B, CASK, POU3F3, ARGLU1, BRD3, ARL8A, TUSC3, ASNSD1, LUC7L3, UBE2E3,
ARMCX1, RAP1GDS1, CACNA1I, KCTD7, DTX1, RNF111, ZNF302, SLC39A6, PPFIA3, RNF38, DROSHA, LRP3, ATRX, FUBP1, PALM, SLC22A2, B4GALT5, RIPOR1, TIA1, PTPRO, PSD, OPCML, EHBP1, CDK3, ZMIZ1,
CNTN1, GPR22, KLC4, YWHAZ, ATF2, PPP1R14C, YWHAQ, CERS6, EXOC1, JAG2, ZNF239, ARMH4, UBE2E1, PARP2, CRK, PDE4DIP, KIFC2, C2CD5, ELMOD1, AP3B2, GNAI1, GRIK2, PLEKHA5, MARCKSL1, KIF1B,
DCHS1, SLC1A1, ACTN2, ELOVL2, SEMA4F, ADGRL2, PRMT2, KLHDC8A, CALN1, NINL, CHRM3, ACTR3B, TM6SF1, LOC157562, CPLX2, KDM6B, ALS2, ZC4H2, ZNF280D, RUBCN, KCND2, RBM5, MVB12B, PPM1E, IPO9,
TUBB4B, SHROOM2, TMEM151B, ENTREP2, ZFP90, ZNF638, FCHSD2, THRA, DALRD3, TNFRSF25, VPS41, PPIL2, MAP3K12, ADGRB2, EPS8, GRIN3A, WDR19, ENOPH1, MIR9-1HG, NAP1L3, RASA1, CHST8, TOP2B, MEX3C, ATCAY,
NCK2, JAKMIP2, NFYB, STX7, ASCL1, LEFTY2, ACVR1B, CHMP5, TNKS, DPYSL4, SLC30A9, PRRC2B, CTNND2, SLC35A1, RNF144A, NPEPPS, DOCK9, GRM3, TSC1, ING4, FAM110B, MBOAT2, ACACA, NT5C3B, RBM6,
AP3S1, HSBP1, SEC61A2, CDH4, PRKACB, KBTBD11, CDH2, CELSR2, NCOA1, SPATS2, BCL7A, CEP15, LRRTM1, ZNF804A, C9orf152, MSRA, DGCR5, IL25, NCOA2, PPP1R26, POGZ, ACTR10, MAGED1, KIAA0408, FAM219B,
CDC42EP4, MLN, BTBD1, USP6, SLN, NASP, MFF, PROM1, PRDM10, FHOD3, FAM131B, ZNF821, CACNA2D3, LRRTM4, CRH, MYO15A, RIC8B, ERC1, MACF1, STMN1, NECTIN3, SLITRK2, TSPAN14, ZMYM4, TBCB,
SMAP1, PRKCI, CASP3, PDE2A, CCNI, DIXDC1, CHN2, LIMCH1, GFOD2, AP2A2, STX6, GAD1, STK36, LDLRAD4, USP48, CCNG2, CXADR, GNG2, PKNOX2, TMEM14A, MICU1, CKAP5, FAM168A, CA5B, ZNF529,
NCKAP1, MMP24, ZNF292, EPHB1, PSME3IP1, DOCK3, PPP2R5B, AKAP9, THSD7A, NECAP1, RNF20, TRAPPC2, POLR2B, PMM1, LINGO1, PDS5B, PRKRIP1, TMEM268, WSB1, PTN, OPA1, PAFAH1B1, ADD2, BRF1, REEP2,
NME7, UGGT2, UPF3A, SPEN, TRPC1, TENM2, ABCD4, DCTN4, CELF2, EPHB2, FEM1B, MED13, MAPT, KLF7, C1orf216, SH3GL3, IVNS1ABP, MFAP3, PDE10A, GPATCH1, KCNC3, EXO5, CACNA1G, GLOD4, PRPF39,
SLA, FHIP2A, OGA, ELP1, CCDC90B, STRIP1, CBLN2, FSCN1, CPT1C, CNIH3, F2R, SLC24A3, NKAPD1, SOX4, PSIP1, RB1CC1, STX12, MARCHF1, BIRC2, NMT2, FBXO3, NR2E1, DTNA, GABRA5, TMOD1,
DYNC2I1, MAMLD1, YPEL1, SRGAP2, ARPP21, RAPGEFL1, ZCCHC14, TMEFF2, MRFAP1L1, EP400, IPO7, KHDRBS3, EEF1G, TUBBP5, SMARCAD1, FAM131C, R3HDM2, LDB2, AZIN1, TMEM158, TUBB2A, SRPK3, RAP2A, CRY1, NFIB,
MAP2, SCN2A, CSGALNACT1, TRAK1, DZIP1, HMGCR, QTMAN, KCNA6, RPL32, ACYP1, KIAA1191, APPL2, PELI1, GET1, ABCD3, CNKSR2, CTNNBIP1, SEZ6L, CD24, ZNF133, BMP10, IQCE, MARK4, SLC4A3, TAF4B,
DMXL2, MED19, YBX1, SGCB, RFPL1S, NR2C2AP, TSC2, KIAA0509, DDAH2, LPL, BMERB1, ARHGEF12, CADM1, PDZD2, GOLM1, LRRC3B, ATP8A1, HACD2, SCN1A, MOB4, ACTR6, BASP1, PPP2R2C, DYRK2, VLDLR,
ALMS1, PPIP5K2, RGL1, FABP3, FBXO11, GARNL3, DCP2, DUSP26, TTTY15, ELAVL4, TSPYL4, DOCK4, TAF4, ATP8A2, SMIM29, CRIP2, ST7, TOR1B, SLC17A6, FXYD6, KLC1, RLF, MEF2A, SMA4, ACSL4,
POMT1, COL9A1, LRRC49, PIGQ, INSM1, SEZ6L2, RNF208, ABR, NOL4, STUM, PNMA1, RBM8A, ZMYM2, VPS26B, CHD9, MED23, KIR3DL1, HMGCS1, SMIM8, C2orf72, PLXNC1, CADM3, APOLD1, HDAC9, TCEAL7,
BTBD10, HSPH1, OLA1, EVL, MEG3, CIRSR, DEAF1, SOWAHC, GSPT2, HNRNPA1, PUS7L, RUNDC3B, CDIP1, EIF3L, TADA1, MAP1B, ZNF32, RPL39, SPTAN1, ZFYVE16, WHR1, LMO4, TMPRSS11D, KMT5B, KPNA3,
GAREM2, DNAJC6, TBR1, GNG4, INPP4A, STARD3NL, GRIP2, EFNA3, FAM8A1, MIP, KDM2B, TCEAL2, GOLGA8B, VIPAS39, ARHGAP5, PFKFB3, MKRN1, AGL, SLC26A10P, PNOC, GRIA2, RRAGD, PIP4K2B, CAPRIN2, CDK17

Low expression (399):
SLC39A2, ASL, TNFRSF14, PBX3, PIGT, SDHC, EPHX2, MLYCD, NEK7, MAFG, PRDX6, TMEM230, ARL6IP4, HLA-G, HABP2, CHURC1, SCPEP1, TRAPPC3, NDUFAF3, SLC4A2, SNX1, DCPH1, CYB5R1, HLA-C, SERF2,
DPM3, SMPD2, SDHD, IL15RA, CCNDBP1, GSTK1, SNX17, CAST, ANP32B, POLR2L, CIB1, GM2A, MRPL24, HMGCL, FBXO7, GAR1, TRMU, SURF1, BORA, BCL2L13, KLK15, TPP1, PCNA, B2M, NPC2,
CHMP4A, HLA-B, SDHB, TRAPPC6A, PURA, MYL12A, NUDT15, NR3C1, NFE2L2, FAM120A, CLEC7A, GOSR1, ASCL3, ATP6V0E1, HADHB, CASQ2, OXA1L, GINM1, FAF1, GATAD2A, TPCN1, EEF2KMT, SMARCD2, SRPRA, HLA-E,
AFF1, VAMP3, GYG1, FDX1, RPS27L, PPCS, SLC40A1, GNG11, YIPF6, THAP7, RHBDF2, C19orf53, MRPL40, LAMP2, ANXA11, MTO1, MICOS13, HLA-A, QTRT2, HLA-DPB1, KRTCAP2, COX17, SAP18, CMC4, SLC2A4RG,
LIMS1, GANAB, IMP3, FOLR1, GNAT2, FAM162A, LSM10, ROMO1, TRIM68, PPA2, ANXA7, ISCU, BTN1A1, IFI44L, VKORC1, LGTN, ASXL2, BBX, SGMS1, PRR13, MAPK4, SRP68, RETSAT, ELMO3, ERP44,
FAM111A, IRF6, EFCAB14, NDUFA2, SLC25A20, USP36, GSN, KYAT3, IFIT2, KIR3DS1, YIPF1, MAGOH, TARP, SEC22A, PDCD4, GPBP1L1, MTR, DPEP1, NDE1, HEXB, ALOX15B, OXLD1, AURKAIP1, RPA3, MUC7,
EP300, GPN1, PRKAG1, CD74, ZNHIT6, CD99, CALCOCO2, CYTL1, MTDH, SKIC8, TXNDC17, HEXIM1, ASCL2, SNF8, DEXI, BLOC1S1, MAPKAPK2, TMBIM6, ATRAID, CD55, SLC45A2, IFI35, PCCB, MLEC, FCGRT,
MRPL23, OARD1, TAF10, ACTN4, LPP, NFS1, TMEM242, ODR4, FAM89A, TMEM109, PBXIP1, LILRB5, TMEM165, PIN4, MBNL1, RPA1, TBC1D2B, CHD1L, MRPL11, DEGS1, HLA-DPA1, CD164, ATAD2, SLC35D2, SS18,
CYREN, POU2AF1, PSMC4, STOM, GTF2E2, MPG, TAP1, PRSS21, C1orf116, TCOF1, HLA-F, SPRR1B, DCXR, PRPF19, CAAP1, OR1F1, MIMS2, ACOT9, SLC30A5, ADIPOR2, BDH2, CZIB, RNASEH1, UNC5C, CPQ,
MRPS10, RNH1, SNX5, TRMT112, GSG1, MRPS18B, PMM2, BCAP31, HTATIP2, TACC1, RUFY1, RFX5, TMEM80, ARAF, OR2C1, GALK1, MGST2, MRPL57, PER2, TGFBR3, RPS14, MOB1A, CERS2, ENOSF1, FAM215A,
RFPL3, SUCLG2, TAGLN2, EOGT, PGGHG, MAFK, BCL7B, PRCP, NDUFA11, PKDREJ, TVP23B, FLII, MOSPD2, SLC7A2, GLRX2, ACTL6A, MAT2B, PROCR, PARP12, NDUFA9, S100A6, LRP10, PARVB, H4C13, PCDHGB5,
HLA-DRA, ERCC2, GCLM, EMC3, SELENOT, CCND3, CFI, PRELID3B, IFNAR2, CTSO, NUDT2, ETS2, PIK3R4, CHCHD2, TIPIN, CTBS, PI4KB, RAB27A, BET1, SP4, ELOVL1, UBE2Q1, SLC6A3, PNRC1, TRHR,
SPCS1, HIC1, PSMB6, KIF13B, ZBTB7A, PLPBP, PCGF1, LDLRAP1, CST5, TACC3, ADA2, RNF114, SP2, IKZF3, TMED7, GRHPR, LYL1, PSD4, RAB28, SKAP2, TMED2, TRMT1L, CLDN18, TUBA4A, NOP14,
WASF2, HIGD2A, TST, ETFA, EMC7, CHAF1B, UROD, DAZAP2, CHPF2, RRS1, DDX54, RBMS1, SDHAF3, VPS13A, ATP9B, TMEM223, WIPF1, CUX1, CTC1, ARAP1, BTG2, PIGV, AKR7A2, STAT6, SCAMP2,
XPC, FABP6, ALDH9A1, MED15, SEC22B, TOX4, HERPUD1, GOSR2, TYW1, TP53TG1, DERL2, NDUFB7, UCP2, BECN1, NDUFS8, ANXA6, ASPSCR1, PRKCSH, NAT10, LYRM2, ASH2L, ELAVL1, SDC4, CBLC, ADIPOR1,
TRIM38, CCT6B, UHMK1, SLC33A1, POLR3K, IFITM2, TNNC2, DEFB1, MIA2, PDCD1LG2, G6PC3, MEPCE, RHOG, ATXN7, TRAPPC2L, OAZ1, LAMP1, KLHL18, SHQ1, CTNNBL1, NEAT1, ASB6, FKBP2, PPARG
